microRNA: cfa-miR-409
Species: Canis lupus familiaris
Database: miRDB v6.0
Method: targets predicted by MirTarget, scored from 50 to 100; a score above 80 is most likely real

Predicted targets, score 80 to 90 (18):
ARRDC3 BAG2 CD48 IPO7 ITPR1 MEF2C MTSS1 NUFIP2 ODR4 PAXBP1 PIP5K1B PROM2 SAXO2 SPRED1 UFD1 ZC3H8 ZNF175 ZNF639

Predicted targets, score 90 to 100 (9):
- AZIN2 (antizyme inhibitor 2)
- CYTIP (cytohesin 1 interacting protein)
- FRMD5 (FERM domain containing 5)
- GRHL3 (grainyhead like transcription factor 3)
- LYSET (lysosomal enzyme trafficking factor)
- MME (membrane metalloendopeptidase)
- SERBP1 (SERPINE1 mRNA binding protein 1)
- SNX13 (sorting nexin 13)
- ST18 (ST18 C2H2C-type zinc finger transcription factor)

Transcript models since retired from RefSeq, score 80 or more (23):
XM_005618124 XM_005622452 XM_005630916 XM_005634590 XM_005634591 XM_005637968 XM_014107479 XM_014109254 XM_014109255 XM_014109256 XM_014109257 XM_014109258 XM_014109259 XM_014109262 XM_014109263 XM_014109496 XM_014109528 XM_014109891 XM_014110604 XM_014117405 XM_014117669 XM_014117673 XM_535809
